dynein heavy chain binding
Rattus norvegicus, Gene Ontology annotations

Binding to a heavy chain of the dynein complex.

Identifier: GO:0045504
Parent terms: is a protein binding
Aspect: molecular function
Evidence codes: IBA biological aspect of ancestor; IEA electronic annotation; IPI physical interaction; ISO sequence orthology

Genes annotated directly (6):
- Dync2i1 (dynein 2 intermediate chain 1): enables, IEA
- Dync1li1 (dynein cytoplasmic 1 light intermediate chain 1): enables, IBA; ISO
- Trim58 (tripartite motif-containing 58): enables, IEA; ISO
- Dync2li1 (dynein cytoplasmic 2 light intermediate chain 1): enables, IPI with Dync2h1 PMID:12432068; IBA; ISO
- Dnal1 (dynein, axonemal, light chain 1): enables, IBA; ISO
- Dnali1 (dynein, axonemal, light intermediate chain 1): enables, IBA; IEA; ISO

Genes annotated directly: enables, IBA (8):
- Dnai1 (dynein, axonemal, intermediate chain 1)
- Dnai2 (dynein, axonemal, intermediate chain 2)
- Dnai3 (dynein axonemal intermediate chain 3)
- Dnai4 (dynein axonemal intermediate chain 4)
- Dync1i1 (dynein cytoplasmic 1 intermediate chain 1)
- Dync1i2 (dynein cytoplasmic 1 intermediate chain 2)
- Dync1li2 (dynein, cytoplasmic 1 light intermediate chain 2)
- Dync2i2 (dynein 2 intermediate chain 2)
